inositol-1,3,4,5,6-pentakisphosphate 3-phosphatase activity
Bos taurus, Gene Ontology annotations

Catalysis of the reaction: 1D-myo-inositol 1,3,4,5,6-pentakisphosphate + H2O = 1D-myo-inositol 1,4,5,6-tetrakisphosphate + phosphate.

Identifier: GO:0030351
Parent terms: is a inositol pentakisphosphate phosphatase activity
Aspect: molecular function
Evidence codes: IBA biological aspect of ancestor

Genes annotated directly (1):
- MINPP1 (multiple inositol-polyphosphate phosphatase 1): enables, IBA
